Organism: Gallus gallus
Source: Gene Ontology annotations
Aspect: biological process
Evidence codes: IBA biological aspect of ancestor; IEA electronic annotation

Genes annotated directly (2):
- CASP8 (caspase 8): involved in, IBA
- CSF3 (colony stimulating factor 3): involved in, IBA

Genes annotated directly: involved in, IEA (7):
SIRT1 ARID3C INFG IL33R BMP4 GATA3 IL15

Further genes annotated to more specific terms (4):
- APP (amyloid beta precursor protein)
- NR3C1 (nuclear receptor subfamily 3 group C member 1)
- QKI (QKI, KH domain containing RNA binding)
- VPS54 (VPS54 subunit of GARP complex)

GO term: macrophage differentiation
The process in which a relatively unspecialized monocyte acquires the specialized features of a macrophage.
Identifier: GO:0030225
Synonyms: macrophage cell differentiation
Parent terms: is a myeloid leukocyte differentiation; is a mononuclear cell differentiation
Child terms with annotated genes: microglia differentiation (4)
